# ELL3

Organism: Homo sapiens
Source: Enrichr library BioPlex 2017
Set type: proteins that physically interact with the named protein or belong to its complex
Resource: http://bioplex.hms.harvard.edu/

Genes (14):
ADD3 AFF1 AFF4 CCNT1 CCNT2 CDK14 EAF1 EAF2 ELL ICE1 ICE2 MLLT1 MLLT3 PIP4K2A
